HP_APLASIA_HYPOPLASIA_OF_THE_EYEBROW
Homo sapiens, MSigDB 2026.2.Hs, Human Phenotype Ontology

Aplasia/Hypoplasia of the eyebrow. Absence or underdevelopment of the eyebrow. [https://orcid.org/0000-0002-0736-9199]

Exact source: HP:0100840

Members (248):
AARS1 AASS ABCA12 ADA AEBP1 AHSG ALOX12B ALOXE3 ALX1 ALX4 ANAPC1 ANTXR1 APCDD1 ASPRV1 ASXL3 ATAD3A ATP1A2 ATP1A3 ATR AXIN2 B4GALT7 BANF1 BCL11A BCL11B BCS1L
BRAF BRD4 BRF1 CACHD1 CACNA1A CCNK CDC42 CDC42BPB CDC45 CDH3 CEP120 CHD6 CHD7 CHST3 CILK1 CLDN1 CNTNAP2 COG6 COL11A1 CRELD1 CRIPT CTCF CWC27 CYP4F22 DCAF17
DCLRE1C DDX3X DHX30 DLX4 DNA2 DNAJC21 DOLK DONSON DPH1 DPH2 DPH5 DSC3 DSG4 DSP EBP EDA EDA2R EDAR EDARADD EEFSEC ELFN1 EPS8L3 FAM111B FBXO11 FIG4
FLI1 FRAS1 GAD1 GJA1 GJB2 GJB6 GNPTAB GTPBP1 GTPBP2 H3-3A H4C5 HBA1 HBA2 HDAC4 HECW2 HEPHL1 HERC1 HNRNPK HOXC13 HR HRURF IKBKG IL2RG IL7R IRX5
ITGA3 ITGB6 ITPR3 JARID2 JUP KANK2 KAT5 KAT6A KDF1 KDM1A KDM4B KDM6A KIFBP KMT2D KMT5B KRAS KREMEN1 KRT17 KRT25 KRT6B KRT71 KRT74 KRT85 LARP7 LEF1
LGI1 LIPH LIPN LMBRD2 LMNA LPAR6 LRP1 LSS LTV1 LZTR1 MAB21L1 MAN1B1 MAP2K1 MAP2K2 MAPKAPK5 MARK2 MARS1 MBTPS2 MDGA2 MED12 MED12L MED16 MED25 MEGF8 MEIS2
MESD MT-TL2 MTX2 NAA10 NECTIN1 NF1 NFIB NIPAL4 NSD1 NUDCD3 NUP188 ODC1 OTX2 PAN2 PCNT PEX1 PEX6 PI4KA PIGK PIGL PKP1 PLXNA1 POGZ POLR3A PPP1CB
PPP2R3C PQBP1 PRRX1 PSMB10 PTBP1 PUM1 PURA RAF1 RAG1 RAG2 RAP1B RBL2 RECQL4 REL RHOBTB2 RIN2 RIPK4 RMRP RNF113A RNU12 RNU2-2 RNU4ATAC RPL21 RPS28 SAT1
SCN2A SDR9C7 SF3B4 SHOC2 SIAH1 SLC1A3 SLC2A1 SMARCA2 SMS SNRPE SON SOS1 SOS2 SOX18 SPINK5 SPOP SPRED2 ST14 STAG1 STAG2 SULT2B1 SUPT7L TBCD TBX3 TCF4
TGDS TGM1 THUMPD1 TM2D3 TMEM147 TP63 TRPS1 TSHZ3 TTC7A TWIST2 UBE3B UROS USB1 VAC14 WDR26 WDR35 WLS WNT10A WNT10B XPO1 YWHAZ YY1 ZMPSTE24
